Organism: Homo sapiens
Source: miEAA, miRTarBase mature

microRNAs (42):
- hsa-miR-1273h-5p
- hsa-miR-149-3p
- hsa-miR-1827
- hsa-miR-1910-3p
- hsa-miR-2467-3p
- hsa-miR-30b-3p
- hsa-miR-30c-1-3p
- hsa-miR-30c-2-3p
- hsa-miR-3122
- hsa-miR-3165
- hsa-miR-3612
- hsa-miR-363-5p
- hsa-miR-3689a-3p
- hsa-miR-3689b-3p
- hsa-miR-3689c
- hsa-miR-377-5p
- hsa-miR-3913-5p
- hsa-miR-4257
- hsa-miR-450a-1-3p
- hsa-miR-455-3p
- hsa-miR-4695-5p
- hsa-miR-4728-5p
- hsa-miR-4738-5p
- hsa-miR-6086
- hsa-miR-6089
- hsa-miR-6499-3p
- hsa-miR-650
- hsa-miR-6511a-5p
- hsa-miR-6513-5p
- hsa-miR-6516-5p
- hsa-miR-665
- hsa-miR-6745
- hsa-miR-6779-5p
- hsa-miR-6780a-5p
- hsa-miR-6785-5p
- hsa-miR-6788-5p
- hsa-miR-6807-5p
- hsa-miR-6840-3p
- hsa-miR-6883-5p
- hsa-miR-7106-5p
- hsa-miR-7977
- hsa-miR-887-5p

microRNA set: GNG4
